Leukemia_Li07_22genes
Homo sapiens, GeneSigDB

Supplementary Table1b Genes over-expressed in the highest PKC-? expressing (quartile 4) DLBCL patients: Signaling in B-cell proliferation  differentiation

Tissue: Leukemia
Study organism: Human
Platform: affy_Hu6800
Source paper: PMID 17313671, SuppTable1b1

Genes (21):
CD48, CCL11, CD37, SYK, MZF1, CD53, IKZF1, IRF9, IL10RA, BLNK, SPIB, CXCL5, FCRL2, CD5, CD180, RAG1, IL11RA, STAM, CD72, IGHM, BCL11A
